Organism: Homo sapiens
Source: Harmonizome dataset GDSC Cell Line Gene Expression Profiles
Set type: cell line
Association: gene-cell line associations by differential expression of gene across cell lines
Measurement: gene expression by microarray

High expression (498):
RHOBTB2, USP22, PLA2G15, LRRC14, GON4L, EDC4, ESPL1, FANCA, RABGAP1L, NIPA2, SERF2, PYHIN1, KIAA0040, SIRT6, MCM5, CENPM, ANP32A, SMARCA4, MCM7, RPRD2, TAS2R13, VPS50, POLE3, WDR62, PARN,
NSUN5, MYBL2, ASB13, TMEM11, PVRIG, CHMP7, RECQL4, PKMYT1, NRF1, GOT2, ZC3H3, CPSF1, LBR, ERH, MRPL9, CDV3, PMF1, NSUN5P2, KYAT1, SMC4, OPRD1, RBM38, DDX11, PRKRIP1, SLC7A6,
CD79B, EIF2B5, TMA7, GINS2, SF3B4, MEF2D, DNMT1, BANP, DUT, KLK3, KSR1, FADS3, PRRC2C, PUF60, RHBDF2, TERF2, SEPTIN7, CACYBP, TCF3, PLCL2, SMARCD1, PLCG2, DGKD, MEF2B, LONP1,
MRPL52, TROAP, GGA1, SH2D3C, BLK, ORAI2, NFATC2IP, VAMP4, DNAJC8, CLK2, KLHDC4, RASAL1, MRPS14, HDAC7, RASGRP2, PABPN1, CSK, RPL8, SNRPG, RAB8A, RNF126, ALDH5A1, DDX23, ZNF592, CHAF1A,
SOX14, PPP2R3B, CORO7, ASF1B, SFI1, NFATC1, ATF5, PTCH2, CYC1, AP1B1, SIT1, TCL1B, LIMD2, SUV39H1, REPIN1, ST6GAL1, NOL12, RAB3GAP1, POU2F1, SHMT2, IGHM, CENPT, NDUFB8, GNAT2, MTMR1,
SREBF2, POLR2J2, AICDA, DENND4B, DMC1, UCP2, TCL1A, HMGB1, PRKAR2B, ROS1, ANP32E, GINS3, G6PC1, RRP8, POU2AF1, OR10C1, CD19, RBM8A, HLA-DOB, MED26, GATAD2A, IGKC, H2BC14, NSUN5P1, PI4KB,
SCN4A, SMARCB1, KHSRP, CD52, EIF4A3, DUX1, MAG, CUX1, TAS2R8, YARS1, E2F1, NADK, PTBP1, FAU, TICAM1, PRDM9, CD79A, ZBTB48, FCRL2, TOP3B, SNRPA1, ASCL3, TSC1, SCNM1, PDCD4,
MBD3, BCAS4, NRAP, TARDBP, ALOX5, ORC1, DCAF1, GTPBP3, SAMD4B, MCM6, CD81, MRPL4, ARHGAP17, GZMK, CBFA2T3, PMS2P1, PEX11B, TNPO3, RPLP1, POU2F2, DBI, RBM15, FOLR2, GMDS, ATP13A1,
GNB5, OGG1, MYH11, CCNF, BRCA1, HIP1R, ARHGEF1, VAMP1, DAZAP1, PSMB4, MSR1, POLR2J, NUDT1, RPL27A, ANP32B, OPRL1, ANAPC2, KIF2C, ELL3, TNFRSF17, CLSPN, POLD1, NPY6RP, SYMPK, ARPC5L,
CASR, CTBP1, PRPF3, ZNF767P, CSNK1G2, TRRAP, PDE4C, UPF1, AFF2, ZNF589, CCDC69, SLC4A10, CXCR5, SPIB, TIMM44, ATF6B, SNRPD3, BACH2, ELOVL6, METTL13, SCRIB, GLRA1, NUP210, XRCC3, SNAPC4,
SF3A2, CPSF4, SCN10A, COG4, MXD3, POLR2H, EEF1D, GPR135, ABCG4, MRTFA, SLC5A2, VPS33A, CLASRP, NUP43, XRCC2, GTPBP6, EHD1, CAPN10, NSG1, NELFA, ARFGAP2, WWP2, TFAP4, GTF3C5, DDX39A,
CDCA8, GPATCH4, SLC43A1, RFC3, MED31, GPLD1, IRF8, PRM2, CCR6, ZBED1, RPUSD2, POLM, P2RX5, SMG5, NACC1, SARDH, ZFTRAF1, TERT, KHDRBS1, GTPBP1, SGSM3, SRRT, GAPDHS, TNK2, RAPGEF5,
AKAP13, PPP3CC, SEMA4A, RBM14, SGTA, DUSP22, SHOC2, TCL6, RNGTT, EML3, IL22, IL16, SLC66A1, NEIL1, LINC00869, GRWD1, SEC14L4, MFNG, CNR1, EMILIN2, ST3GAL2, MAD1L1, GGA2, NDUFS7, WDR76,
CBFB, CHCHD2, HCG9, LIPE, TBC1D1, SNRPB, SYNE1, RELB, LTB, ESR2, CFL1, CPA1, CHD1L, NSD2, SMARCA5, SLC2A4, SAFB, CDR1, BCL7A, EFHD2, KCTD7, NAP1L4, HAUS2, KARS1, VPS28,
IFNAR2, PXMP2, TERF2IP, FAABTP, ZNF335, PSMD4, SEPTIN9, TAP2, CD72, APH1A, DDX54, RPS11, JRK, ZNF696, SLC25A42, MRM2, ARF1P1, ORC6, FBXO11, PPIL2, TARS2, UBAP2, ATP5MF, GTSE1, ADAR,
ETS1, PDE12, PRDM2, MCRS1, ELP6, CNKSR2, CHRNA10, H2AZ1, FBXO31, ZNF276, SHARPIN, PLA2G2E, ZNF324B, RAD54L2, INTS9, CD101, NEUROD4, RAMP3, FBXL18, RALY, CXCR4, RGS9, EFR3B, HRK, NOC4L,
PHACTR1, CHERP, WAS, TLL1, TNFRSF4, VPS4A, CELA3B, PA2G4, CCDC88C, RAD51, SMARCD2, SIX2, TSC22D4, KLRK1, POLA2, SETD2, GCN1, CASZ1, PMS2P3, SF3A1, SNRNP70, POLD2, TOP1, ZNF580, RBMY2FP,
NCAPH2, PPP1R16B, SLC25A16, GOLGA2P5, ZCCHC10, OR3A2, KCNAB3, DAPP1, NDE1, ZBTB7C, HOXC4, USP7, FDFT1, KLRG1, RFX5, ARHGAP24, CRYBB1, KIFC1, SLC35E3, PPCDC, MTA1, NDST2, RPS19, GPM6A, RPS27,
SET, TIMM10, CLDN17, ARHGAP45, POGZ, ZNF107, ZBTB24, APRT, NUSAP1, RGS13, RGCC, GNG7, ARHGEF18, BTK, H3C1, GPATCH3, STMN1, RORB, SCAND2P, PNOC, LRTOMT, MAP4K2, UBAP2L, CLDN15, DNAI2,
CCT8L2, BAZ1B, SETDB1, CYFIP2, CYLC1, MEPCE, RBPJL, SNW1, RPS29, GYPB, ECEL1, LAX1, CLEC16A, CD37, CLCN6, MRPS18A, AQP6, CYP19A1, FGD2, RPLP2, STAG3, RPIA, GABPB1-IT1

Low expression (243):
CSTB, ACOX1, UBE2D4, KATNIP, B4GALT4, RPN1, TRIM44, SUOX, ITCH, NCK2, HSPA5, FAM20B, NDUFS4, GRSF1, RHOC, ZNF219, STAT1, HACD2, DNAJC3, TOR1AIP1, CMAS, TM9SF2, ASAP1-IT1, DERL2, ZNF185,
TVP23B, CNBP, ANKRD40, ZNF322P1, CUL7, TMEM59, SLC35B1, ABCB9, ZMIZ1, PEX7, SOS1, SMPD1, GTF3C3, FMR1, TRIP6, TBC1D8, CLIP1, MPDU1, QSOX1, RAB11FIP5, TMEM165, NR1D2, CDC73, AHNAK, CNIH1,
TUBB6, SNX9, CYP20A1, SLC25A24, CHMP3, GPATCH2, GSK3B, TXN, FLNA, VTI1B, WDFY3, GDE1, NFE2L2, ZMYND11, DRAM1, DSTYK, LMNA, EXD2, UNC50, RAB15, STX8, LRRC42, GOLGA5, NEK7, BCAS3,
CNIH4, ANXA2P3, RIC8B, NAA30, SEMA4C, SYNJ2BP, SERINC1, THBS3, FURIN, MIA3, ARHGAP12, SNX16, ENO2, MINPP1, CLOCK, HES1, ZNF32, PCYT1A, CRK, STAMBP, ARMCX5, MBOAT7, PPIC, DYNLT3, UBE2W,
SDHD, SRP72, CRNKL1, OSBPL1A, IFNGR1, SRD5A3, NBL1, ANXA4, ZFAND5, RNF11, PAPPA2, VAV2, CDKL3, LRRFIP2, SCFD1, ZNF148, RGL1, CD151, MTX2, TP53I3, NCOA6, DHX57, KIF3C, TFB2M, FOXD1,
EPAS1, TENT5A, TCEAL4, ZNF654, TACC2, RDH11, TUFT1, COPG1, SS18L1, RTF1, PCCA, RCN1, MTMR2, ITFG1, ARMC7, LAMB1, CEMIP2, VWA5A, RAB2A, CTTN, WDR5B, CREBL2, CSRP1, SUB1, PLOD2,
HEXB, NPEPPS, PDIA3, GOLGB1, USO1, CRIPT, UBFD1, CAPRIN2, ERCC6, AKR1C1, KLHL12, ERGIC3, CAMK2N1, MAP4K3, MAP2K4, XBP1, METRN, PDIA5, CHMP5, EXOC1, WASHC3, PCOLCE2, INPP1, VDAC2, ACTN1,
ITM2C, SIL1, HERC6, RHOB, PXN, PPP2R5E, LY6E, OLFM1, LAPTM4A, PDGFA, MITF, DAD1, CSNK1A1, ERO1A, TARS1, POLR2B, TMED7, CCDC91, UGDH, CUL4A, MGST3, FEM1C, XIAP, CTNNA1, DST,
DMXL2, CDC37L1, PCBP4, ATG16L1, ABCC4, YIPF5, HARS2, ANO10, CRY1, RARS1, LRRC49, ZNF84, RB1CC1, MPP3, IARS2, ATP9A, ERGIC2, RTN4, F12, GDF15, TCEAL1, CHST4, JUN, PDHX, PTPN12,
IFT74, PEX13, BTBD3, LTBR, TFF2, YIPF6, DPY19L4, HERC5, GJA1, ZNF41, CST3, GSTM3, TGDS, DOCK4, MAGEF1, PERP, ZFR, ATRN

Set: BL-41
Human Burkitt lymphoma cell line; established from the tumor tissue of an 8-year-old Caucasian boy with Burkitt lymphoma. (BRENDA Tissue and Enzyme Source Ontology, BTO_0003854)
